Organism: Homo sapiens
Source: miEAA, miRWalk GO mature

microRNAs (10):
- hsa-miR-1-3p
- hsa-miR-186-5p
- hsa-miR-192-5p
- hsa-miR-200c-3p
- hsa-miR-21-5p
- hsa-miR-215-5p
- hsa-miR-24-3p
- hsa-miR-25-3p
- hsa-miR-324-5p
- hsa-miR-7-5p

microRNA set: GO0045927 positive regulation of growth
